tyramine
Homo sapiens, DSigDB

Evidence: PubChem bioassay activity

Targets (4):
- TAAR1 (trace amine associated receptor 1): EC50 0.17771 uM; IC50 0.88184 uM
- DRD3 (dopamine receptor D3)
- DRD1 (dopamine receptor D1): Potency 8.1995 uM
- DRD2 (dopamine receptor D2)
